Organism: Homo sapiens
Source: miEAA, NPInter mature

microRNAs (15):
- hsa-miR-185-3p
- hsa-miR-188-3p
- hsa-miR-20b-3p
- hsa-miR-2114-3p
- hsa-miR-25-3p
- hsa-miR-3186-3p
- hsa-miR-378a-5p
- hsa-miR-425-3p
- hsa-miR-450b-3p
- hsa-miR-486-3p
- hsa-miR-562
- hsa-miR-610
- hsa-miR-612
- hsa-miR-744-3p
- hsa-miR-93-3p

microRNA set: SREBF1
